regulation of cilium movement
Mus musculus, Gene Ontology annotations

Any process that modulates the rate, frequency, or extent of cilium movement, the directed, self-propelled movement of a cilium.

Identifier: GO:0003352
Synonyms: regulation of microtubule-based flagellum movement
Parent terms: is a regulation of microtubule-based movement
Regulates: regulates cilium movement
Child terms with annotated genes: positive regulation of cilium movement (18); negative regulation of cilium movement (4); regulation of cilium beat frequency (18); regulation of cilium movement involved in cell motility (36); maintenance of ciliary planar beating movement pattern (1)
Aspect: biological process
Evidence codes: IBA biological aspect of ancestor; IEA electronic annotation; IMP mutant phenotype; ISO sequence orthology

Genes annotated directly (4):
- Drc2 (dynein regulatory complex subunit 2): involved in, IBA; IEA; ISO
- Drc1 (dynein regulatory complex subunit 1): involved in, IBA
- Clxn (calaxin): involved in, IMP PMID:31240264
- Cfap298 (cilia and flagella associate protien 298): involved in, IEA; ISO

Further genes annotated to more specific terms (44):
- Cfap43 (cilia and flagella associated protein 43)
- Bbs2 (Bardet-Biedl syndrome 2)
- Catsper1 (cation channel, sperm associated 1)
- Ccdc40 (coiled-coil domain containing 40)
- Tac4 (tachykinin 4)
- Or4m1 (olfactory receptor family 4 subfamily M member 1)
- Defb1 (defensin beta 1)
- Tac1 (tachykinin 1)
- Tacr2 (tachykinin receptor 2)
- Tac2 (tachykinin 2)
- Dnah11 (dynein, axonemal, heavy chain 11)
- Mkks (McKusick-Kaufman syndrome)
- Tacr1 (tachykinin receptor 1)
- Tppp2 (tubulin polymerization-promoting protein family member 2)
- Ccr6 (C-C motif chemokine receptor 6)
- Cfap206 (cilia and flagella associated protein 206)
- Irgc (immunity related GTPase cinema)
- Cfap69 (cilia and flagella associated protein 69)
- Gas2l2 (growth arrest-specific 2 like 2)
- Bbs1 (Bardet-Biedl syndrome 1)
- Ttll6 (tubulin tyrosine ligase-like family, member 6)
- Odad2 (outer dynein arm docking complex subunit 2)
- Spinkl (serine protease inhibitor, Kazal type-like)
- Cfap45 (cilia and flagella associated protein 45)
- Tacr3 (tachykinin receptor 3)
- Rnase10 (ribonuclease, RNase A family, 10 (non-active))
- Ccdc39 (coiled-coil domain containing 39)
- Rgn (regucalcin)
- Rsph4a (radial spoke head 4 homolog A (Chlamydomonas))
- Dnaaf1 (dynein, axonemal assembly factor 1)
- Rnase9 (ribonuclease, RNase A family, 9 (non-active))
- Spag6l (sperm associated antigen 6-like)
- Kif9 (kinesin family member 9)
- Anxa5 (annexin A5)
- Adam7 (a disintegrin and metallopeptidase domain 7)
- Wfdc6a (WAP four-disulfide core domain 6A)
- Cfap20 (cilia and flagella associated protein 20)
- Eppin (epididymal peptidase inhibitor)
- Bbs4 (Bardet-Biedl syndrome 4)
- Cyb5d1 (cytochrome b5 domain containing 1)
- Tex101 (testis expressed gene 101)
- Prdm14 (PR domain containing 14)
- Wfdc6b (WAP four-disulfide core domain 6B)
- Iqcf1 (IQ motif containing F1)
